# Lissencephaly isolated

Organism: Homo sapiens
Source: Enrichr library Rare Diseases GeneRIF Gene Lists
Set type: genes associated with a disease
Resource: https://www.ncbi.nlm.nih.gov/gene/about-generif

Genes (10):
- ARX (aristaless related homeobox)
- BHLHA9 (basic helix-loop-helix family member a9)
- DCX (doublecortin)
- LAMC3 (laminin subunit gamma 3)
- NDE1 (nudE neurodevelopment protein 1)
- NDEL1 (nudE neurodevelopment protein 1 like 1)
- PAFAH1B1 (platelet activating factor acetylhydrolase 1b regulatory subunit 1)
- RTTN (rotatin)
- TUBA1A (tubulin alpha 1a)
- YWHAE (tyrosine 3-monooxygenase/tryptophan 5-monooxygenase activation protein epsilon)
